Organism: Homo sapiens
Source: Enrichr library Reactome Pathways 2024
Set type: genes taking part in a curated pathway
Resource: https://reactome.org/download-data

Genes (30):
- ADAM19 (ADAM metallopeptidase domain 19)
- ADAM33 (ADAM metallopeptidase domain 33)
- AGO1 (argonaute RISC component 1)
- AGO2 (argonaute RISC catalytic component 2)
- AGO3 (argonaute RISC catalytic component 3)
- AGO4 (argonaute RISC component 4)
- AMOT (angiomotin)
- ANGPTL4 (angiopoietin like 4)
- BHLHE22 (basic helix-loop-helix family member e22)
- CDH11 (cadherin 11)
- CDH24 (cadherin 24)
- CDH8 (cadherin 8)
- CTNNA1 (catenin alpha 1)
- CTNNB1 (catenin beta 1)
- CTNND1 (catenin delta 1)
- FOXF1 (forkhead box F1)
- HEYL (hes related family bHLH transcription factor with YRPW motif like)
- HOXC8 (homeobox C8)
- ILF3 (interleukin enhancer binding factor 3)
- JUP (junction plakoglobin)
- MIR200C (microRNA 200c)
- MIR451A (microRNA 451a)
- MOV10 (Mov10 RNA helicase)
- PRDM8 (PR/SET domain 8)
- SNAI1 (snail family transcriptional repressor 1)
- SP1 (Sp1 transcription factor)
- TNRC6A (trinucleotide repeat containing adaptor 6A)
- TNRC6B (trinucleotide repeat containing adaptor 6B)
- TNRC6C (trinucleotide repeat containing adaptor 6C)
- ZEB2 (zinc finger E-box binding homeobox 2)

Gene set: Regulation Of CDH11 Expression And Function
